Chylothorax
Homo sapiens, Rat Genome Database disease ontology annotations

The presence of chyle in the thoracic cavity. (Dorland, 27th ed)

Identifier: DOID:9007840
Parent terms: is a pleural disease
Child terms with annotated genes: congenital chylothorax (3)
Evidence codes: IAGP association of genotype and phenotype; IEP expression pattern; ISO sequence orthology

Genes annotated directly (8):
- GJA1 (gap junction protein alpha 1): ISO PMID:27899284
- KRAS (KRas proto-oncogene, GTPase): IAGP from ClinVar PMID:16474405
- ZEB2 (zinc finger E-box binding homeobox 2): IAGP from ClinVar PMID:16053902
- PTPN11 (protein tyrosine phosphatase non-receptor type 11): IAGP from ClinVar PMID:11704759
- MIF (macrophage migration inhibitory factor): IEP PMID:17295350
- SOS1 (SOS Ras/Rac guanine nucleotide exchange factor 1): IAGP from ClinVar PMID:17143285
- KCNJ2 (potassium inwardly rectifying channel subfamily J member 2): IAGP from ClinVar PMID:12148092
- NOTCH2 (notch receptor 2): IAGP from ClinVar PMID:25741868

Further genes annotated to more specific terms (3):
ELK3, ITGA9, PKD1L1
